Organism: Mus musculus
Source: miEAA, miRPathDB GO Biological process mature

microRNAs (6):
mmu-miR-148a-3p, mmu-miR-148b-3p, mmu-miR-152-3p, mmu-miR-1960, mmu-miR-378a-3p, mmu-miR-509-5p

microRNA set: regulation of natural killer cell mediated immunity
